camera-type eye morphogenesis (GO:0048593)
Homo sapiens, miEAA, GO Annotations indirect mature

microRNAs (347):
hsa-let-7b-5p, hsa-let-7e-5p, hsa-miR-1-3p, hsa-miR-1-5p, hsa-miR-101-3p, hsa-miR-101-5p, hsa-miR-106a-5p, hsa-miR-106b-5p, hsa-miR-107, hsa-miR-10a-5p, hsa-miR-10b-5p, hsa-miR-1205, hsa-miR-1227-5p, hsa-miR-1238-3p, hsa-miR-1245b-3p, hsa-miR-1252-3p, hsa-miR-125a-3p, hsa-miR-125a-5p, hsa-miR-126-3p, hsa-miR-126-5p, hsa-miR-127-3p, hsa-miR-1277-5p, hsa-miR-128-1-5p, hsa-miR-128-2-5p, hsa-miR-1293,
hsa-miR-1301-5p, hsa-miR-133a-3p, hsa-miR-134-5p, hsa-miR-138-2-3p, hsa-miR-140-3p, hsa-miR-140-5p, hsa-miR-141-5p, hsa-miR-145-5p, hsa-miR-147a, hsa-miR-149-5p, hsa-miR-150-5p, hsa-miR-155-5p, hsa-miR-1587, hsa-miR-15a-5p, hsa-miR-15b-5p, hsa-miR-16-1-3p, hsa-miR-16-5p, hsa-miR-17-5p, hsa-miR-181a-5p, hsa-miR-181b-2-3p, hsa-miR-181b-3p, hsa-miR-185-3p, hsa-miR-185-5p, hsa-miR-186-5p, hsa-miR-1908-5p,
hsa-miR-1909-3p, hsa-miR-1910-3p, hsa-miR-193a-3p, hsa-miR-193b-3p, hsa-miR-194-3p, hsa-miR-195-5p, hsa-miR-196a-5p, hsa-miR-1972, hsa-miR-199a-3p, hsa-miR-199a-5p, hsa-miR-19a-3p, hsa-miR-19b-3p, hsa-miR-200b-3p, hsa-miR-200c-3p, hsa-miR-203a-3p, hsa-miR-203b-3p, hsa-miR-205-3p, hsa-miR-205-5p, hsa-miR-206, hsa-miR-20a-3p, hsa-miR-20a-5p, hsa-miR-20b-5p, hsa-miR-21-5p, hsa-miR-2110, hsa-miR-2115-3p,
hsa-miR-218-5p, hsa-miR-221-3p, hsa-miR-2355-5p, hsa-miR-23a-5p, hsa-miR-23b-5p, hsa-miR-2467-3p, hsa-miR-25-5p, hsa-miR-2682-5p, hsa-miR-27a-3p, hsa-miR-27b-3p, hsa-miR-296-3p, hsa-miR-296-5p, hsa-miR-297, hsa-miR-299-3p, hsa-miR-29a-3p, hsa-miR-29b-3p, hsa-miR-29c-3p, hsa-miR-302d-3p, hsa-miR-3119, hsa-miR-3124-3p, hsa-miR-3126-5p, hsa-miR-3136-5p, hsa-miR-3138, hsa-miR-3147, hsa-miR-3148,
hsa-miR-3151-5p, hsa-miR-3154, hsa-miR-3163, hsa-miR-3180, hsa-miR-3180-3p, hsa-miR-3183, hsa-miR-3186-3p, hsa-miR-3187-3p, hsa-miR-3196, hsa-miR-320a-3p, hsa-miR-329-3p, hsa-miR-330-3p, hsa-miR-335-5p, hsa-miR-338-3p, hsa-miR-340-5p, hsa-miR-342-5p, hsa-miR-34a-5p, hsa-miR-34b-3p, hsa-miR-34b-5p, hsa-miR-34c-5p, hsa-miR-361-5p, hsa-miR-362-3p, hsa-miR-3620-5p, hsa-miR-363-5p, hsa-miR-3646,
hsa-miR-3662, hsa-miR-3670, hsa-miR-3678-3p, hsa-miR-3679-3p, hsa-miR-3680-3p, hsa-miR-3689d, hsa-miR-369-3p, hsa-miR-370-3p, hsa-miR-371a-5p, hsa-miR-371b-5p, hsa-miR-372-3p, hsa-miR-372-5p, hsa-miR-373-3p, hsa-miR-373-5p, hsa-miR-374a-5p, hsa-miR-374b-3p, hsa-miR-374b-5p, hsa-miR-374c-5p, hsa-miR-378a-3p, hsa-miR-383-5p, hsa-miR-3924, hsa-miR-3941, hsa-miR-3942-3p, hsa-miR-3973, hsa-miR-410-3p,
hsa-miR-423-3p, hsa-miR-424-5p, hsa-miR-4255, hsa-miR-4260, hsa-miR-4263, hsa-miR-4265, hsa-miR-4271, hsa-miR-4277, hsa-miR-4282, hsa-miR-4283, hsa-miR-429, hsa-miR-4296, hsa-miR-4311, hsa-miR-4322, hsa-miR-433-5p, hsa-miR-4420, hsa-miR-4425, hsa-miR-4435, hsa-miR-4439, hsa-miR-4462, hsa-miR-4467, hsa-miR-4480, hsa-miR-4483, hsa-miR-4489, hsa-miR-4492,
hsa-miR-4497, hsa-miR-4498, hsa-miR-449a, hsa-miR-449b-5p, hsa-miR-449c-5p, hsa-miR-4502, hsa-miR-450b-5p, hsa-miR-451b, hsa-miR-452-5p, hsa-miR-4524a-5p, hsa-miR-4524b-5p, hsa-miR-4537, hsa-miR-455-3p, hsa-miR-4656, hsa-miR-4664-5p, hsa-miR-4667-5p, hsa-miR-4671-5p, hsa-miR-4675, hsa-miR-4676-3p, hsa-miR-4691-5p, hsa-miR-4693-3p, hsa-miR-4699-3p, hsa-miR-4700-5p, hsa-miR-4701-5p, hsa-miR-4708-3p,
hsa-miR-4717-5p, hsa-miR-4719, hsa-miR-4723-3p, hsa-miR-4725-3p, hsa-miR-4735-5p, hsa-miR-4741, hsa-miR-4747-5p, hsa-miR-4752, hsa-miR-4767, hsa-miR-4789-5p, hsa-miR-4800-5p, hsa-miR-484, hsa-miR-486-3p, hsa-miR-495-3p, hsa-miR-497-5p, hsa-miR-5001-5p, hsa-miR-5002-3p, hsa-miR-5002-5p, hsa-miR-503-5p, hsa-miR-504-5p, hsa-miR-507, hsa-miR-5100, hsa-miR-514a-5p, hsa-miR-5193, hsa-miR-5196-5p,
hsa-miR-519d-3p, hsa-miR-520g-3p, hsa-miR-520h, hsa-miR-524-3p, hsa-miR-525-3p, hsa-miR-548ac, hsa-miR-548ae-3p, hsa-miR-548ah-3p, hsa-miR-548aj-3p, hsa-miR-548am-3p, hsa-miR-548ao-3p, hsa-miR-548aq-3p, hsa-miR-548at-3p, hsa-miR-548ay-3p, hsa-miR-548bb-3p, hsa-miR-548d-3p, hsa-miR-548h-3p, hsa-miR-548j-3p, hsa-miR-548l, hsa-miR-548n, hsa-miR-548s, hsa-miR-548x-3p, hsa-miR-548z, hsa-miR-552-3p, hsa-miR-557,
hsa-miR-558, hsa-miR-564, hsa-miR-567, hsa-miR-568, hsa-miR-5682, hsa-miR-5688, hsa-miR-5692a, hsa-miR-5692b, hsa-miR-5692c, hsa-miR-5694, hsa-miR-5701, hsa-miR-576-5p, hsa-miR-584-3p, hsa-miR-588, hsa-miR-589-3p, hsa-miR-590-3p, hsa-miR-598-5p, hsa-miR-603, hsa-miR-6132, hsa-miR-6134, hsa-miR-615-3p, hsa-miR-616-5p, hsa-miR-627-3p, hsa-miR-646, hsa-miR-6499-3p,
hsa-miR-6502-5p, hsa-miR-6505-5p, hsa-miR-6507-3p, hsa-miR-651-3p, hsa-miR-6511a-5p, hsa-miR-6516-5p, hsa-miR-653-3p, hsa-miR-655-3p, hsa-miR-660-3p, hsa-miR-663a, hsa-miR-670-3p, hsa-miR-670-5p, hsa-miR-6722-3p, hsa-miR-6745, hsa-miR-6748-5p, hsa-miR-6749-3p, hsa-miR-6756-5p, hsa-miR-6759-5p, hsa-miR-6760-3p, hsa-miR-6766-5p, hsa-miR-6769a-5p, hsa-miR-6769b-3p, hsa-miR-6769b-5p, hsa-miR-6770-5p, hsa-miR-6780b-5p,
hsa-miR-6781-5p, hsa-miR-6787-5p, hsa-miR-6792-3p, hsa-miR-6793-5p, hsa-miR-6796-3p, hsa-miR-6808-5p, hsa-miR-6814-3p, hsa-miR-6816-5p, hsa-miR-6820-5p, hsa-miR-6829-5p, hsa-miR-6833-5p, hsa-miR-6836-5p, hsa-miR-6838-5p, hsa-miR-6847-5p, hsa-miR-6851-5p, hsa-miR-6853-5p, hsa-miR-6870-3p, hsa-miR-6871-3p, hsa-miR-6872-5p, hsa-miR-6873-5p, hsa-miR-6875-5p, hsa-miR-6893-5p, hsa-miR-7-1-3p, hsa-miR-7-2-3p, hsa-miR-711,
hsa-miR-7111-3p, hsa-miR-7112-5p, hsa-miR-7151-3p, hsa-miR-7158-3p, hsa-miR-718, hsa-miR-744-5p, hsa-miR-7515, hsa-miR-762, hsa-miR-8089, hsa-miR-8485, hsa-miR-892c-3p, hsa-miR-9-5p, hsa-miR-92a-3p, hsa-miR-92b-3p, hsa-miR-93-5p, hsa-miR-936, hsa-miR-940, hsa-miR-942-3p, hsa-miR-943, hsa-miR-95-5p, hsa-miR-9500, hsa-miR-99a-5p
